PIGX
Homo sapiens, miEAA, miRTarBase mature

microRNAs (20):
- hsa-miR-122-5p
- hsa-miR-129-5p
- hsa-miR-1304-3p
- hsa-miR-192-5p
- hsa-miR-21-5p
- hsa-miR-215-5p
- hsa-miR-3135b
- hsa-miR-3652
- hsa-miR-3664-5p
- hsa-miR-3672
- hsa-miR-4430
- hsa-miR-4524a-3p
- hsa-miR-4639-3p
- hsa-miR-4797-5p
- hsa-miR-5007-5p
- hsa-miR-504-3p
- hsa-miR-5698
- hsa-miR-6794-3p
- hsa-miR-6864-3p
- hsa-miR-8055
